Transcription factor: ZNF578 (zinc finger protein 578)
Species: Homo sapiens
Database: ChEA3 tissue library, lymphatic
Content: genes co-expressed with the factor in samples of this tissue

Co-expressed genes (300):
CTD-2063L20.1, RPL13AP3, POLR3A, RP11-104D3.2, EEF1A1P4, RPSAP36, RP11-297L17.6, RP11-561B11.1, HSPA8P11, ST13P4, EEF1A1P24, SLC25A52, AACS, ACTG1P15, ZNF573, ZNF221, RPS4XP2, EEF1A1P17, EEF1A1P25, RPL3P1, RP11-193H5.2, DDX19A, HSP90AA2P, ZNF501, HSP90AB7P,
RP11-159H22.1, HSPA8P1, KIN, RP11-392P7.1, ADAM5, MARCKSL1P2, RP3-375P9.2, SLC4A8, EEF1A1P16, SETP4, CTD-2161E19.1, ZNF790, CFL1P2, EEF1A1P8, RP11-462L8.2, RPS10P28, KIAA0586, RPL3P9, GAPDHP44, EEF1A1P22, ZNF285, PTMAP3, RPL23AP74, RPL12P35, RP11-501C14.9,
TMSB4Y, RP1-40G4P.1, GAPDHP25, ARGFX, WDR31, RPL19P21, RP11-140L24.4, RP11-175P19.2, RPL12P32, RPL9P18, EEF1A1P13, RPL21P111, RPS2P35, RPS3AP44, RP11-146N23.1, AC009961.2, RPS10P5, RP3-486D24.1, RPSAP61, RP11-618P13.1, RP11-84H6.1, RPS6P22, RP11-494M8.1, DDX52, RP11-133K1.1,
RPL31P49, RPL5P18, UBA52P7, IPO8P1, RP4-595K12.1, ZNF546, SETSIP, ZNF879, RPL7AP58, CTD-2651B20.4, RPS26P54, RPS10P27, ARGFXP1, FDPSP1, CTD-2033A16.2, PLCD4, CDC40, RP11-200A13.2, XRCC6P2, NPM1P9, RP11-419M24.5, NPM1P18, RP11-372E1.1, AC092798.2, RPS15AP12,
EEF1A1P20, EEF1A1P32, EEF1A1P33, RPSAP19, HMGB1P26, EEF1A1P42, RPL21P1, CTC-281F24.2, RPSAP76, RPL14P3, EIF4BP6, RPS2P4, RPS3P6, AC004129.9, RPL12P17, RPS7P4, RP11-342F17.1, RPL29P33, MAPK9, RP11-312J18.5, RPL13AP20, TPT1P5, RPL7P10, EIF2S2P2, HNRNPA1P55,
RPSAP29, RPL7P15, BLCAP, TPM3P4, RP11-113A11.1, DACT3, RPL12P33, PWP2, AC000089.3, HNRNPA1P30, RPS18P6, TNFRSF10A, SRBD1, RP11-941H19.2, AC004692.5, LSM11, RPL13AP23, ZNF268, S1PR3, RP11-568J23.1, RPS3AP25, RPL4P2, ZNF544, GNL3L, AP000436.4,
ANKRD42, RPL12P6, EIF4BP3, KCNMB4, NPM1P46, RPL23AP75, RPL10AP2, RP11-468E2.2, HNRNPA1P59, RP4-706A16.3, RPL23AP57, AC079834.1, EEF1A1P12, ZNF962P, AC006539.2, RPL7P44, RP11-256K7.1, KMT5AP1, RPS9P1, XRCC6P4, RPS4XP6, ACTG1P12, DDX60, RPSAP2, RP11-534L20.4,
RPL17P41, BCL10, RP11-589F5.4, MYL12AP1, ATP5F1AP2, AC064850.4, RP11-8J23.1, HSP90AA5P, EIF4A1P7, RP11-302I18.1, FDPSP5, RP11-6K23.1, RPL35AP35, SANBR, RPS4XP8, SETP14, AC009414.1, RBBP4P4, FKRP, RPSAP15, RPS11P7, RPL35AP33, VDAC1P7, HNRNPKP1, RPSAP4,
GPX1P2, H3C9P, RPS24P16, EEF1A1P26, BTBD10P1, RPSAP49, RP11-262D11.2, ZNF492, CRPPA, ZC3H11B, RPL23AP71, RPL7L1, RPL7P26, RP11-756P10.3, RPL7AP34, RPS18P12, FABP5P2, CCT5P2, RPL29P3, PPIAL4A, SP110, RP5-1106E3.1, ZNF845, ZNF765, RP11-7D5.2,
RPL7AP7, AC074121.4, CCT7P1, TMOD3, MTRNR2L4, ZNF619, CEP170, MORF4, HNRNPA1P39, RPL21P11, RP11-685B14.1, EIF4BP7, RPL13P, RP11-778D9.4, AC093698.1, VDAC1P5, RP11-416L21.1, RPL29P7, RP11-204K16.1, ATP5F1AP3, PLEKHJ1, PGAM4, ZFP28, EEF1A1P11, NPM1P31,
ZNF726, RPL23P2, GNAI3, GAPDHP60, WDR36, CTD-2090I13.3, RPSAP8, ZNF355P, HSPA8P9, RPL29P25, RP11-274E7.2, MYL6P5, HSPA8P18, RPL35P1, RPL3P3, AC073610.5, TRANK1, PARP4P2, AC009245.3, ASCC3, ZNF71, SPRTN, DYNC1I2P1, DFFA, RPS7P10,
TPM3P6, ZNF880, RP2, RPL12P13, H4C16, RP5-859M6.1, EXOC8, RP11-79P5.10, RP11-516A11.1, RPS3AP52, PHAX, DTX3L, RPL7P12, AC010904.1, HNRNPA1P47, ERCC8, RPL21P134, RP11-259P15.3, RP11-53I6.1, KRT8P44, ZNF114, XRCC6P3, CATSPERH, HMGB1P13, COA5
